Phenotype: moribund
Species: Mus musculus
Database: Mouse Genome Informatics, Mammalian Phenotype annotations of single-gene genotypes
Description: in terminal decline and approaching death; lacking vitality or vigor and becoming unresponsive
Identifier: MP:0013139
Parent terms: is a abnormal survival

Genes whose perturbation gives this phenotype (3):
- Arv1 (ARV1 homolog, fatty acid homeostasis modulator): Arv1<tm1.2Radr>/Arv1<tm1.2Radr> PMID:26479315
- Mettl4 (methyltransferase 4, N6-adenosine): Mettl4<em1Dfel>/Mettl4<em1Dfel> PMID:30982744
- Ucp2 (uncoupling protein 2 (mitochondrial, proton carrier)): Ucp2<tm1Lowl>/Ucp2<tm1Lowl> PMID:29154852
